# SH2D5

Organism: Homo sapiens
Source: Harmonizome dataset Pathway Commons Protein-Protein Interactions
Set type: interacting protein
Association: protein-protein associations from low-throughput or high-throughput protein-protein interaction data
Measurement: association by data aggregation

SH2 domain containing 5.  (NCBI Entrez Gene Database, 400745)

Genes (100):
CSRP1, FRS2, DNM3, CTTN, TEC, HGS, CBLB, DNM2, FAU, PIK3R2, YWHAZ, PPM1B, KIRREL1, KHDRBS1, SOS2, GRB2, VAV3, PSTPIP2, NCKAP1, EGFR, SYNJ1, DIAPH1, ERRFI1, SLAIN2, CSK,
YWHAE, RADIL, ASAP2, ASAP1, WIPF3, GAREM1, PIK3AP1, SLC25A5, PIK3C2B, IGF2BP1, EPS15L1, STAMBP, ARAP1, TTYH2, ERBB2, GAB1, YWHAB, SIRPA, PTPN18, ARHGAP20, PIK3R1, SNX18, SLC25A6, AGER, GIT1,
MYCBP, PTPRJ, SOS1, ELMO2, DOCK5, HUNK, ARHGAP12, NISCH, INPPL1, PIK3CA, SHC1, DOCK4, PIK3R3, PPP1CC, FGD6, TAB1, SLC25A13, YWHAG, IRS4, IRS2, PIK3CB, MAP4K5, MAP4K3, YWHAH, WDR44,
CD2AP, WASL, SH3PXD2A, RBBP6, YWHAQ, PTPN11, DNM1, SPINDOC, ODR4, WIPF2, BCR, GAREM2, PTPN12, TSG101, IRS1, SH3PXD2B, PPP5C, PLCG1, WIPF1, WDR6, PPP1CA, WDR77, HACD3, CBL, GAB2

Link: http://www.ncbi.nlm.nih.gov/gene/400745
